Gene set: Parkinsonism early onset with mental retardation
Species: Homo sapiens
Database: Enrichr library Rare Diseases AutoRIF Gene Lists
Set type: genes associated with a disease
Resource: https://amp.pharm.mssm.edu/geneshot/

Genes (41):
ACE, ATM, ATP13A2, C19orf12, CBS, CLN3, CLN5, CLN6, CLN8, COASY, CTSD, CTSF, CYP27A1, DDX20, DNAJC12, DNAJC5, FA2H, FMR1, GEMIN4, GRN, KCTD7, KY, LRRK2, MFSD8, NUCLEOLIN,
PAH, PANK2, PCBP3, PINK1, PLA2G6, PPT1, PRKN, PTEN, RAB39B, RAN, SPG11, SQSTM1, SYNJ1, TPP1, TRIO, WDR45
